GO term: ABC-type heme transporter activity
Species: Homo sapiens
Database: Gene Ontology annotations
Description: Catalysis of the reaction: ATP + H2O + heme(in) = ADP + phosphate + heme(out).
Identifier: GO:0015439
Synonyms: ATP-dependent heme transmembrane transporter activity; haem-transporting ATPase activity; heme-transporting ATPase activity
Parent terms: is a heme transmembrane transporter activity; is a ABC-type transporter activity
Aspect: molecular function
Evidence codes: EXP inferred from experiment; IBA biological aspect of ancestor; IEA electronic annotation; IMP mutant phenotype; TAS traceable author statement

Genes annotated directly (1):
- ABCB6 (ATP binding cassette subfamily B member 6 (LAN blood group)): enables, IMP PMID:17006453; EXP PMID:17661442; EXP PMID:23792964; TAS; 2 more
